INTS14 (Homo sapiens): relations recorded in curated interaction databases

INTS14 interacts with ALDH1L2 (BioGRID) [PMID 26186194]; ALDH3B1 (BioGRID) [PMID 33961781]; ARHGAP25 (BioGRID) [PMID 26186194]; BAG2 (BioGRID) [PMID 33961781]; BCL7C (IntAct/BioGRID) [PMID 28514442, 33961781]; C9orf78 (BioGRID) [PMID 35241646]; CIAO2A (BioGRID) [PMID 33961781]; CIC (BioGRID) [PMID 29844126]; CROT (BioGRID) [PMID 26186194]; DOT1L (IntAct/BioGRID) [PMID 26496610]; ELL (IntAct/BioGRID) [PMID 26496610]; EME1 (IntAct/BioGRID) [PMID 26496610]; ESR2 (BioGRID) [PMID 29509190]; FEM1A (BioGRID) [PMID 33961781]; GATA4 (BioGRID) [PMID 35182466]; GNG8 (BioGRID) [PMID 33961781]; GOLGA4 (IntAct/BioGRID) [PMID 26496610]; H2BC3 (BioGRID) [PMID 27248496]; H4C1 (BioGRID) [PMID 27248496, 30804502]; H4C11 (BioGRID) [PMID 27248496, 30804502]; H4C12 (BioGRID) [PMID 27248496, 30804502]; H4C13 (BioGRID) [PMID 27248496, 30804502]; H4C14 (BioGRID) [PMID 27248496, 30804502]; H4C15 (BioGRID) [PMID 27248496, 30804502]; H4C16 (BioGRID) [PMID 27248496, 30804502].
INTS14 interacts with H4C2 (BioGRID) [PMID 27248496, 30804502]; H4C3 (BioGRID) [PMID 27248496, 30804502]; H4C4 (BioGRID) [PMID 27248496, 30804502]; H4C5 (BioGRID) [PMID 27248496, 30804502]; H4C6 (BioGRID) [PMID 27248496, 30804502]; H4C8 (BioGRID) [PMID 27248496, 30804502]; H4C9 (BioGRID) [PMID 27248496, 30804502]; HDGF (IntAct/BioGRID) [PMID 21907836]; ICE2 (IntAct/BioGRID) [PMID 26496610]; INF2 (BioGRID) [PMID 33961781]; INIP (BioGRID) [PMID 35271311]; INSL5 (IntAct/BioGRID) [PMID 28514442, 33961781]; INTS1 (IntAct/BioGRID) [PMID 20133760, 26496610, 32647223, 35271311]; INTS10 (IntAct/BioGRID) [PMID 24981860, 26496610, 28514442, 32647223, 33548203, 33961781]; INTS11 (IntAct/BioGRID) [PMID 26496610, 32647223, 33548203]; INTS12 (IntAct/BioGRID) [PMID 26496610]; INTS13 (IntAct/BioGRID) [PMID 24981860, 26344197, 26496610, 32647223, 33548203]; INTS2 (BioGRID) [PMID 26496610, 35271311]; INTS3 (BioGRID) [PMID 20133760, 35271311]; INTS4 (IntAct/BioGRID) [PMID 26496610, 32647223, 33548203]; INTS5 (IntAct/BioGRID) [PMID 20133760, 26496610]; INTS6 (IntAct/BioGRID) [PMID 20133760, 26496610]; INTS7 (IntAct) [PMID 32647223]; INTS8 (BioGRID) [PMID 35271311]; INTS9 (IntAct/BioGRID) [PMID 26496610, 32647223, 33548203, 35271311].
INTS14 interacts with IQCF1 (IntAct/BioGRID) [PMID 28514442]; KLK5 (BioGRID) [PMID 26186194]; LAGE3 (BioGRID) [PMID 33961781]; LGALS7 (IntAct/BioGRID) [PMID 28514442, 33961781]; LGALS7B (IntAct/BioGRID) [PMID 28514442, 33961781]; LRRC27 (BioGRID) [PMID 33961781]; MAP3K4 (IntAct/BioGRID) [PMID 26496610]; MCM5 (IntAct/BioGRID) [PMID 26496610]; MDC1 (IntAct/BioGRID) [PMID 29656893]; NPAS1 (BioGRID) [PMID 33961781]; NUP210P1 (BioGRID) [PMID 33961781]; NXPH3 (BioGRID) [PMID 33961781]; PDE12 (IntAct/BioGRID) [PMID 26496610]; PLEKHA4 (BioGRID) [PMID 31091453]; POLR2A (IntAct/BioGRID) [PMID 26496610, 35271311]; POLR2B (BioGRID) [PMID 35271311]; POLR2E (BioGRID) [PMID 35271311]; POLR2F (BioGRID) [PMID 35271311]; POLR2K (BioGRID) [PMID 35271311]; PPIAL4G (IntAct/BioGRID) [PMID 28514442, 33961781]; PPL (IntAct/BioGRID) [PMID 26496610]; PPM1A (BioGRID) [PMID 26186194]; PPP2CA (IntAct/BioGRID) [PMID 28330616, 35271311]; PPP2R1A (IntAct/BioGRID) [PMID 26496610]; PRKAG1 (BioGRID) [PMID 26186194].
INTS14 interacts with PRKN (BioGRID) [PMID 35256949]; PTGES3 (BioGRID) [PMID 33961781]; RCC2 (IntAct/BioGRID) [PMID 26496610]; RNU12 (IntAct) [PMID 32647223]; RTEL1 (IntAct/BioGRID) [PMID 26496610]; SLX1A (BioGRID) [PMID 33961781]; SLX1B (BioGRID) [PMID 33961781]; SOX2 (IntAct/BioGRID) [PMID 23667531]; SPANXN5 (BioGRID) [PMID 33961781]; SRPRA (IntAct/BioGRID) [PMID 26496610]; SUPT5H (BioGRID) [PMID 35271311]; TAF1A (IntAct/BioGRID) [PMID 26496610]; TGM5 (IntAct/BioGRID) [PMID 28514442, 33961781]; TMEM87A (BioGRID) [PMID 33961781]; TNFRSF1A (IntAct/BioGRID) [PMID 26496610]; TNIK (BioGRID) [PMID 32640226]; TP53BP1 (IntAct/BioGRID) [PMID 29656893]; TRIM67 (BioGRID) [PMID 36215168]; TRPC4AP (IntAct/BioGRID) [PMID 28514442, 33961781]; UBXN6 (BioGRID) [PMID 33961781]; VDAC1 (IntAct/BioGRID) [PMID 26496610]; WDR76 (BioGRID) [PMID 27248496]; WNT4 (BioGRID) [PMID 26186194]; ZEB1 (BioGRID) [PMID 34462429]; ZMYND8 (IntAct/BioGRID) [PMID 26496610, 31753913].
INTS14 interacts with ZNF609 (IntAct/BioGRID) [PMID 26496610]; ZNF655 (BioGRID) [PMID 35271311].
INTS14 is in a complex with INTS1 (IntAct) [PMID 14681455, 32647223, 32697989, 33548203]; INTS10 (IntAct) [PMID 14681455, 32647223, 32697989, 33548203]; INTS11 (IntAct) [PMID 14681455, 32647223, 32697989, 33548203]; INTS12 (IntAct) [PMID 14681455, 32647223, 32697989, 33548203]; INTS13 (IntAct) [PMID 14681455, 32647223, 32697989, 33548203]; INTS2 (IntAct) [PMID 14681455, 32647223, 32697989, 33548203]; INTS3 (IntAct) [PMID 14681455, 32647223, 32697989, 33548203]; INTS4 (IntAct) [PMID 14681455, 32647223, 32697989, 33548203]; INTS5 (IntAct) [PMID 14681455, 32647223, 32697989, 33548203]; INTS6 (IntAct) [PMID 14681455, 32647223, 32697989, 33548203]; INTS7 (IntAct) [PMID 14681455, 32647223, 32697989, 33548203]; INTS8 (IntAct) [PMID 14681455, 32647223, 32697989, 33548203]; INTS9 (IntAct) [PMID 14681455, 32647223, 32697989, 33548203].